GO term: regulation of angiotensin levels in blood
Species: Rattus norvegicus
Database: Gene Ontology annotations
Description: The process that modulates the level of any of the various angiotensinogen proteolytic products in the blood. This occurs by the proteolytic cleavage of angiotensinogen, and its proteolytic products, to create a variety of active peptide hormones, such as angiotensin I and angiotensin II, as well as through the removal of these peptides from the circulation.
Identifier: GO:0002002
Synonyms: regulation of blood angiotensin level
Parent terms: is a regulation of hormone levels; part of regulation of systemic arterial blood pressure by circulatory renin-angiotensin
Child terms with annotated genes: angiotensin maturation (11)
Aspect: biological process
Evidence codes: IMP mutant phenotype; ISO sequence orthology

Genes annotated directly (3):
- Cpa3 (carboxypeptidase A3): acts upstream of or within, ISO
- Kcnn4 (potassium calcium-activated channel subfamily N member 4): involved in, IMP PMID:25715999
- Ndst2 (N-deacetylase and N-sulfotransferase 2): acts upstream of or within, ISO

Further genes annotated to more specific terms (10):
Ace, Ace2, Ace3, Anpep, Atp6ap2, Enpep, Mme, Prcp, Prep, Ren
